Organism: Danio rerio
Source: Gene Ontology annotations
Aspect: molecular function
Evidence codes: IEA electronic annotation

Genes annotated directly: enables, IEA (5):
- egln2 (egl-9 family hypoxia inducible factor 2)
- egln3 (egl-9 family hypoxia inducible factor 3)
- egln1b (egl-9 family hypoxia inducible factor 1b)
- egln1a (egl-9 family hypoxia inducible factor 1a)
- p4htmb (prolyl 4-hydroxylase, transmembrane b)

GO term: hypoxia-inducible factor-proline dioxygenase activity
Catalysis of the reaction: 2-oxoglutarate + L-prolyl-[hypoxia-inducible factor alpha subunit] + O2 = CO2 + succinate + trans-4-hydroxy-L-prolyl-[hypoxia-inducible factor alpha subunit].
Identifier: GO:0160082
Synonyms: HIF prolyl hydroxylase
Parent terms: is a peptidyl-proline 4-dioxygenase activity
